Gene list: MDM4
Species: Homo sapiens
Database: Enrichr library BioPlex 2017
Set type: proteins that physically interact with the named protein or belong to its complex
Resource: http://bioplex.hms.harvard.edu/

Genes (13):
- EIF2AK4 (eukaryotic translation initiation factor 2 alpha kinase 4)
- PELI1 (pellino E3 ubiquitin protein ligase 1)
- SPATA46 (spermatogenesis associated 46)
- YWHAZ (tyrosine 3-monooxygenase/tryptophan 5-monooxygenase activation protein zeta)
- FAM193A (family with sequence similarity 193 member A)
- CCNDBP1 (cyclin D1 binding protein 1)
- MDM2 (MDM2 proto-oncogene)
- CSNK1A1 (casein kinase 1 alpha 1)
- PPARD (peroxisome proliferator activated receptor delta)
- TP53 (tumor protein p53)
- ASRGL1 (asparaginase and isoaspartyl peptidase 1)
- HBB (hemoglobin subunit beta)
- TP73 (tumor protein p73)
